Organism: Homo sapiens
Source: Enrichr library Rummagene kinases
Set type: gene sets mined from supplementary tables of open-access papers
Resource: https://rummagene.com/

Genes (17):
SATB1 HNRNPCL2 PPP3CB HNRNPCL1 ARID4A IRF4 LYN HNRNPCL4 NFATC2 LRRC17 JAG2 BCL6 PIK3CD PPARGC1B PRDM1 GLI2 HNRNPC

Set: PMC6262310-Table 5.XLSX-miR-30-ABL1 ABL1
Study: PMC6262310
